Ganglioside GD1a (d18:0/18:1(11Z))
Homo sapiens, Harmonizome dataset HMDB Metabolites of Enzymes

Link: http://www.hmdb.ca/metabolites/HMDB11781
Set type: metabolite
Association: protein-metabolite associations by manual literature curation
Measurement: association by literature curation

Genes (39):
- B3GALT5 (beta-1,3-galactosyltransferase 5)
- B3GNT5 (UDP-GlcNAc:betaGal beta-1,3-N-acetylglucosaminyltransferase 5)
- CD1A (CD1a molecule)
- CD1B (CD1b molecule)
- CD1C (CD1c molecule)
- CD1D (CD1d molecule)
- CD1E (CD1e molecule)
- CPTP (ceramide-1-phosphate transfer protein)
- GBA2 (glucosylceramidase beta 2)
- GBGT1 (globoside alpha-1,3-N-acetylgalactosaminyltransferase 1 (FORS blood group))
- GLTP (glycolipid transfer protein)
- GLTPD2 (glycolipid transfer protein domain containing 2)
- GM2A (ganglioside GM2 activator)
- GPAA1 (glycosylphosphatidylinositol anchor attachment 1)
- LBP (lipopolysaccharide binding protein)
- NPC2 (NPC intracellular cholesterol transporter 2)
- PIGA (phosphatidylinositol glycan anchor biosynthesis class A)
- PIGB (phosphatidylinositol glycan anchor biosynthesis class B)
- PIGC (phosphatidylinositol glycan anchor biosynthesis class C)
- PIGF (phosphatidylinositol glycan anchor biosynthesis class F)
- PIGG (phosphatidylinositol glycan anchor biosynthesis class G (EMM blood group))
- PIGH (phosphatidylinositol glycan anchor biosynthesis class H)
- PIGK (phosphatidylinositol glycan anchor biosynthesis class K)
- PIGL (phosphatidylinositol glycan anchor biosynthesis class L)
- PIGM (phosphatidylinositol glycan anchor biosynthesis class M)
- PIGN (phosphatidylinositol glycan anchor biosynthesis class N)
- PIGO (phosphatidylinositol glycan anchor biosynthesis class O)
- PIGP (phosphatidylinositol glycan anchor biosynthesis class P)
- PIGQ (phosphatidylinositol glycan anchor biosynthesis class Q)
- PIGS (phosphatidylinositol glycan anchor biosynthesis class S)
- PIGT (phosphatidylinositol glycan anchor biosynthesis class T)
- PIGU (phosphatidylinositol glycan anchor biosynthesis class U)
- PIGV (phosphatidylinositol glycan anchor biosynthesis class V)
- PIGW (phosphatidylinositol glycan anchor biosynthesis class W)
- PIGX (phosphatidylinositol glycan anchor biosynthesis class X)
- PIGY (phosphatidylinositol glycan anchor biosynthesis class Y)
- PIGZ (phosphatidylinositol glycan anchor biosynthesis class Z (Gwada blood group))
- PLEKHA8 (pleckstrin homology domain containing A8)
- PLEKHA8P1 (pleckstrin homology domain containing A8 pseudogene 1)
